Organism: Homo sapiens
Source: miEAA, NPInter mature

microRNAs (89):
- hsa-miR-98-5p
- hsa-miR-338-3p
- hsa-miR-106b-3p
- hsa-miR-195-3p
- hsa-miR-4322
- hsa-miR-1271-5p
- hsa-miR-20b-3p
- hsa-miR-32-3p
- hsa-miR-483-3p
- hsa-miR-664a-3p
- hsa-miR-26b-3p
- hsa-miR-30a-3p
- hsa-miR-617
- hsa-miR-15b-3p
- hsa-miR-4500
- hsa-miR-2052
- hsa-miR-6838-5p
- hsa-miR-891b
- hsa-miR-30b-3p
- hsa-miR-494-3p
- hsa-miR-3136-5p
- hsa-miR-30d-3p
- hsa-miR-137-3p
- hsa-miR-4458
- hsa-miR-4313
- hsa-miR-935
- hsa-miR-340-3p
- hsa-miR-513a-3p
- hsa-miR-30e-3p
- hsa-miR-590-3p
- hsa-miR-30c-1-3p
- hsa-miR-196a-3p
- hsa-miR-93-3p
- hsa-miR-150-3p
- hsa-miR-299-3p
- hsa-miR-330-3p
- hsa-miR-421
- hsa-miR-644a
- hsa-miR-363-3p
- hsa-miR-503-5p
- hsa-miR-519d-3p
- hsa-miR-576-3p
- hsa-miR-761
- hsa-miR-138-2-3p
- hsa-miR-888-3p
- hsa-miR-126-3p
- hsa-miR-92b-3p
- hsa-miR-569
- hsa-miR-183-3p
- hsa-miR-367-3p
- hsa-miR-9-3p
- hsa-miR-182-3p
- hsa-miR-196b-3p
- hsa-miR-628-3p
- hsa-miR-646
- hsa-miR-610
- hsa-miR-106a-3p
- hsa-miR-3176
- hsa-miR-16-1-3p
- hsa-miR-15a-3p
- hsa-miR-3163
- hsa-miR-3166
- hsa-miR-16-2-3p
- hsa-miR-92a-1-5p
- hsa-miR-548c-3p
- hsa-miR-517-5p
- hsa-miR-141-3p
- hsa-miR-449b-3p
- hsa-miR-217-5p
- hsa-miR-374b-3p
- hsa-miR-424-3p
- hsa-miR-1305
- hsa-miR-335-3p
- hsa-miR-19a-3p
- hsa-miR-129-2-3p
- hsa-miR-656-3p
- hsa-miR-214-3p
- hsa-miR-629-3p
- hsa-miR-200a-3p
- hsa-miR-889-3p
- hsa-miR-567
- hsa-miR-17-3p
- hsa-miR-497-3p
- hsa-miR-3128
- hsa-miR-25-3p
- hsa-miR-20a-3p
- hsa-miR-324-3p
- hsa-miR-96-3p
- hsa-miR-526b-3p

microRNA set: GAN
